Organism: Rattus norvegicus
Source: Rat Genome Database disease ontology annotations
Evidence codes: ISO sequence orthology

Genes annotated directly (2):
- Mmadhc (metabolism of cobalamin associated D): ISO from CTD; ISO from OMIM; ISO from ClinVar PMID:16199547
- Tsen54 (tRNA splicing endonuclease subunit 54): ISO from ClinVar PMID:18711368

Disease: methylmalonic aciduria and homocystinuria type cblD
A methylmalonic aciduria that is characterized by combined homocystinuria and methylmalonic aciduria and deficiency of MCM and MS activities.
Identifier: DOID:0050716
Synonyms: cobalamin D deficiency; MAHCD; methylmalonic acidemia and homocystinuria, CblD type; METHYLMALONIC ACIDEMIA, cblH TYPE, formerly; METHYLMALONIC ACIDEMIA WITH HOMOCYSTINURIA CBLD; METHYLMALONIC ACIDURIA, cblH TYPE, formerly
Parent terms: is a Methylmalonic Aciduria and Homocystinuria
